Gene set: positive regulation of kinase activity (GO:0033674)
Species: Danio rerio
Database: FishEnrichr library GO Biological Process 2018
Set type: genes annotated to a Gene Ontology biological process

Genes (51):
- adcyap1a (adenylate cyclase activating polypeptide 1a)
- adcyap1b (adenylate cyclase activating polypeptide 1b)
- alk (ALK receptor tyrosine kinase)
- ddr1 (discoidin domain receptor tyrosine kinase 1)
- ddr2a (discoidin domain receptor tyrosine kinase 2a)
- ddr2b (discoidin domain receptor tyrosine kinase 2b)
- ddr2l (discoidin domain receptor family, member 2, like)
- epha2a (eph receptor A2 a)
- epha2b (eph receptor A2 b)
- epha3 (eph receptor A3)
- epha4a (eph receptor A4a)
- epha4b (eph receptor A4b)
- epha4l (eph receptor A4, like)
- epha6 (eph receptor A6)
- epha7 (eph receptor A7)
- epha8 (eph receptor A8)
- ephb1 (EPH receptor B1)
- ephb2a (eph receptor B2a)
- ephb2b (eph receptor B2b)
- ephb3
- ephb4a (eph receptor B4a)
- ephb4b (eph receptor B4b)
- erbb2 (erb-b2 receptor tyrosine kinase 2)
- fgfr1a (fibroblast growth factor receptor 1a)
- fgfr1b (fibroblast growth factor receptor 1b)
- flt1 (fms related receptor tyrosine kinase 1)
- flt3 (fms related receptor tyrosine kinase 3)
- flt4 (fms related receptor tyrosine kinase 4)
- igf1ra (insulin like growth factor 1a receptor)
- igf1rb (insulin like growth factor 1b receptor)
- insra (insulin receptor a)
- insrb (insulin receptor b)
- kdrl (kinase insert domain receptor like)
- lmtk2 (lemur tail kinase 2)
- LOC100329589 (ephrin type-A receptor 7)
- ltk (leukocyte receptor tyrosine kinase)
- mertka (c-mer proto-oncogene tyrosine kinase a)
- musk (muscle, skeletal, receptor tyrosine kinase)
- ntrk2a (neurotrophic tyrosine kinase, receptor, type 2a)
- ntrk2b (neurotrophic tyrosine kinase, receptor, type 2b)
- ntrk3a (neurotrophic tyrosine kinase, receptor, type 3a)
- ntrk3b (neurotrophic tyrosine kinase, receptor, type 3b)
- pdgfra (platelet-derived growth factor receptor, alpha polypeptide)
- ret (ret proto-oncogene receptor tyrosine kinase)
- ror1 (receptor tyrosine kinase-like orphan receptor 1)
- ror2 (receptor tyrosine kinase-like orphan receptor 2)
- ros1 (c-ros oncogene 1 , receptor tyrosine kinase)
- ryk (receptor like tyrosine kinase)
- si:ch73-40a2
- tek (TEK tyrosine kinase, endothelial)
- tyro3 (TYRO3 protein tyrosine kinase)
